Organism: Homo sapiens
Source: Harmonizome dataset TargetScan Predicted Nonconserved microRNA Targets
Set type: microRNA
Association: target gene-microRNA associations predicted using nonconserved miRNA seed sequences
Measurement: association by computational motif search

Genes (18):
PTGR3 TARDBP VNN1 TMPRSS13 PCSK9 ATP11C SRSF3 IFT70A RNF144B ZNF483 RAP1B FKBP5 ZNF19 ALG13 GET4 ZNF845 RASGRP3 C5orf22

Gene set: hsa-miR-99a
Link: http://www.targetscan.org/cgi-bin/targetscan/vert_70/targetscan.cgi?mirg=hsa-miR-99a
